PFOCR Pathways 2023
Organism: Homo sapiens
Source: Enrichr
Each entry lists genes read from a pathway figure of a published paper.

CASP8, EGF, MAX, IRS1, CASP3, TNF (PMC2663056 F4)
MECR, OXSM, PPT2, HTD2, MCAT, RPP14, AASDHPPT (PMC2666548 F1)
POLE, POLK, NHS, POLM, POLL, POLG, POLH (PMC2667750 F8)
SMAD3, PPM1A, SMAD2, SMAD4, EGFR (PMC2667932 F1)
TF, TRF, IRF3, TNF, CD14, VCAM1, ICAM1 (PMC2668236 F2)
CDK6, CDK4, ERBB2, GRB2, EGFR (PMC2668926 F1)
CASP8, CASP10, TRADD, BAX, FADD, RAC1, TRAF2, BID (PMC2668982 F2)
STAT1, TAFAZZIN, STAT3, MTOR, JAK2 (PMC6539061 F2)
POMC, ARC, NPY, MC4R, AGRP (PMC2670022 F1)
TLR2, MYD88, IRAK1, TLR8, IRAK4, TLR6 (PMC7343132 F6)
MYD88, SYK, CARD9, BCL10, RAF1, MALT1 (PMC3432564 F2)
RHEB, IGFBP3, PTEN, IGF1, PDK1, MDM2, PDK2 (PMC2828273 F1)
NRAS, FAS, BCL10, CD28, FADD, PDK1, BID, MALT1 (PMC2671802 F1)
BRD4, ME2, CARM1, EHMT2, KAT8, SIRT1, MTOR, SKP2 (PMC6333462 F1)
ELL, BAD, PTEN, PDK1, MTOR (PMC2673242 F1)
TF, BDNF, TRF, LRP6, LRP5, DISC1, PDK1 (PMC3055312 F1)
ARSA, GALC, HEXA, GM2A, HEXB (PMC2674698 F1)
MAFF, GCLC, GSR, KEAP1, GSS, GLRX, BACH1, GCLM (PMC2789670 F5)
CD40, LTBR, FAS, LTA, TNF, TAC1 (PMC2675004 F1)
IL22, IL21, STAT3, IL22B, IL21R, RORA (PMC2675030 F3)
RELA, TRADD, FADD, TRAF2, TAB2 (PMC2676108 F3)
TBK1, TRADD, TRAF3, TRAF2, BIRC3 (PMC5535015 F2)
FAS, BAX, ATM, XPC, HIF1A, ATR, MDM2 (PMC2676446 F1)
RET, CNTF, GDNF, BAD, BDNF, NGF (PMC6262299 F2)
DAXX, FAS, TRADD, FADD, TNF, BID (PMC3082499 F2)
RET, GDNF, GFRA1, NGF, GFRA3 (PMC2677061 F1)
SMAD2, BMPR2, SMAD5, NFATC1, RUNX2 (PMC2677203 F7)
MAG, PHB1, CPT2, LPL, JAK2 (PMC7767423 F1)
MUC5AC, TGFA, AREG, EGFR, TLR3 (PMC2677440 F7)
SOCS3, STAT3, LIF, OSM, LIFR (PMC2678071 F1)
ZAP70, LCK, APC, PLCG1, RAC1, DOCK2, VAV1, ITK (PMC2678244 F1)
ATF2, DAO, STAT1, IRF9, FANCC, SMAD7 (PMC2678983 F4)
ACLY, CAD, DLD, ACO2, MDH1, COMT, CS (PMC7831311 F7)
FGR, FGF9, MECOM, PLA2G4C, GRB2, PRKACB, FGF2 (PMC5531462 F4)
C5, PCCB, PCCA, HPR, TCN1, C2, GCK, C3 (PMC2680597 F1)
NDFIP1, CD4, CD28, FYN, JUNB, ITCH, C2 (PMC2680672 F2)
IRS1, IRS2, IGF1, GRB2, MTOR, FOXO1 (PMC2682019 F9)
LYN, MARCO, FYN, CD68, CXCL16 (PMC2678718 F1)
SOX2, EBF2, PDCD4, PITX2, MTOR, MIXL1 (PMC2683106 F5)
MTAP, NNMT, BHMT, GNMT, PEMT (PMC5344790 F1)
